Transcription factor: CHD6 (chromodomain helicase DNA binding protein 6)
Species: Homo sapiens
Database: TransmiR v3, ChIP-seq

Level 1: binding at a predicted promoter (74):
hsa-mir-632 hsa-mir-10396b hsa-mir-6728 hsa-mir-944 hsa-mir-6859-1 hsa-mir-12132 hsa-mir-129-1 hsa-mir-4441 hsa-mir-6796 hsa-mir-1302-3 hsa-mir-4797 hsa-mir-12136 hsa-mir-6777 hsa-mir-4676 hsa-mir-3648-1 hsa-mir-636 hsa-mir-5191 hsa-mir-9903 hsa-mir-3150a hsa-mir-1253 hsa-mir-339 hsa-mir-5004 hsa-mir-7976 hsa-mir-626 hsa-mir-6859-2
hsa-mir-4804 hsa-mir-1206 hsa-mir-8086 hsa-mir-6724-2 hsa-mir-4325 hsa-mir-7110 hsa-mir-564 hsa-mir-3648-2 hsa-mir-342 hsa-mir-8089 hsa-mir-10400 hsa-mir-1205 hsa-mir-2467 hsa-mir-4658 hsa-mir-5584 hsa-mir-10396a hsa-mir-663a hsa-mir-6724-3 hsa-mir-3605 hsa-mir-548f-3 hsa-mir-1207 hsa-mir-6754 hsa-mir-4729 hsa-mir-1302-10 hsa-mir-3940
hsa-mir-582 hsa-mir-5692c-2 hsa-mir-8078 hsa-mir-3116-1 hsa-mir-5682 hsa-mir-6724-1 hsa-mir-3928 hsa-mir-6825 hsa-mir-5088 hsa-mir-6724-4 hsa-mir-6132 hsa-mir-1285-1 hsa-mir-4440 hsa-mir-4746 hsa-mir-5693 hsa-mir-1301 hsa-mir-33b hsa-mir-1231 hsa-mir-648 hsa-mir-10395 hsa-mir-10401 hsa-mir-7706 hsa-mir-6730 hsa-mir-1302-2

Level 2: binding at a promoter supported by high-throughput data (102):
- hsa-mir-4745
- hsa-mir-4774
- hsa-mir-214
- hsa-mir-4777
- hsa-mir-147b
- hsa-mir-6864
- hsa-mir-6836
- hsa-mir-6504
- hsa-mir-6859-3
- hsa-mir-590
- hsa-mir-7641-2
- hsa-mir-199a-2
- hsa-mir-1262
- hsa-mir-7106
- hsa-let-7i
- hsa-mir-106b
- hsa-mir-103a-1
- hsa-mir-4685
- hsa-mir-5586
- hsa-mir-6759
- hsa-mir-6773
- hsa-mir-4485
- hsa-mir-1290
- hsa-mir-3614
- hsa-mir-548aw
- hsa-mir-140
- hsa-mir-8072
- hsa-mir-2276
- hsa-mir-1204
- hsa-mir-93
- hsa-mir-4648
- hsa-mir-15a
- hsa-mir-550a-2
- hsa-mir-501
- hsa-mir-611
- hsa-mir-3121
- hsa-mir-6719
- hsa-mir-4744
- hsa-mir-3909
- hsa-mir-143
- hsa-mir-6811
- hsa-mir-491
- hsa-mir-548a-3
- hsa-mir-7161
- hsa-mir-500b
- hsa-mir-188
- hsa-mir-620
- hsa-mir-25
- hsa-mir-6778
- hsa-mir-4482
- hsa-mir-6865
- hsa-mir-4750
- hsa-mir-4647
- hsa-mir-532
- hsa-mir-4723
- hsa-mir-660
- hsa-mir-3613
- hsa-let-7a-1
- hsa-mir-4775
- hsa-mir-30d
- hsa-mir-664a
- hsa-mir-3163
- hsa-mir-500a
- hsa-mir-4728
- hsa-mir-3973
- hsa-mir-4470
- hsa-mir-6124
- hsa-mir-3917
- hsa-mir-4444-1
- hsa-mir-3680-1
- hsa-mir-6882
- hsa-mir-877
- hsa-mir-378g
- hsa-mir-7854
- hsa-mir-2909
- hsa-mir-5096
- hsa-mir-362
- hsa-mir-16-1
- hsa-mir-148a
- hsa-mir-7704
- hsa-let-7d
- hsa-mir-5092
- hsa-mir-30b
- hsa-mir-502
- hsa-mir-600
- hsa-let-7f-1
- hsa-mir-3936
- hsa-mir-635
- hsa-mir-378d-2
- hsa-mir-4738
- hsa-mir-6776
- hsa-mir-6879
- hsa-mir-4695
- hsa-mir-3194
- hsa-mir-4499
- hsa-mir-4635
- hsa-mir-591
- hsa-mir-145
- hsa-mir-101-2
- hsa-mir-6741
- hsa-mir-324
- hsa-mir-6856
